Organism: Homo sapiens
Source: Harmonizome dataset COMPARTMENTS Curated Protein Localization Evidence Scores
Set type: cellular component
Association: protein-cellular component associations by integrating evidence from manual literature curation
Measurement: association by literature curation

Genes (14):
- TADA3 (transcriptional adaptor 3)
- TAF10 (TATA-box binding protein associated factor 10)
- TAF12 (TATA-box binding protein associated factor 12)
- SUPT3H (SPT3 homolog, SAGA and STAGA complex component)
- KAT2A (lysine acetyltransferase 2A)
- TAF5L (TATA-box binding protein associated factor 5 like)
- TAF9 (TATA-box binding protein associated factor 9)
- TAF2 (TATA-box binding protein associated factor 2)
- TAF4 (TATA-box binding protein associated factor 4)
- TAF5 (TATA-box binding protein associated factor 5)
- TAF6 (TATA-box binding protein associated factor 6)
- TAF7 (TATA-box binding protein associated factor 7)
- TRRAP (transformation/transcription domain associated protein)
- TAF9B (TATA-box binding protein associated factor 9b)

Set: transcription factor tftc complex
A protein complex that does not contain either a TATA-binding protein (TBP) or a TBP-like factor, but is composed of several TAFIIs and other proteins, including a histone acetyltransferase. This complex is able to nucleate transcription initiation by RNA polymerase II, can mediate transcriptional activation, and has histone acetyltransferase activity. (Gene Ontology, GO_0033276)
